Gene set: reader
Species: Homo sapiens
Database: Harmonizome dataset GeneRIF Biological Term Annotations
Set type: biological term
Association: gene-biological term associations from literature-supported statements describing functions of genes
Measurement: association by literature curation

Genes (12):
- KAT7 (lysine acetyltransferase 7)
- PELP1 (proline, glutamate and leucine rich protein 1)
- H3-3A (H3.3 histone A)
- SFMBT1 (Scm like with four mbt domains 1)
- KDM1A (lysine demethylase 1A)
- UHRF1 (ubiquitin like with PHD and ring finger domains 1)
- ESR1 (estrogen receptor 1)
- GHRL (ghrelin and obestatin prepropeptide)
- H3-4 (H3.4 histone, cluster member)
- YTHDF2 (YTH N6-methyladenosine RNA binding protein F2)
- ING4 (inhibitor of growth family member 4)
- ZMYND11 (zinc finger MYND-type containing 11)
